Organism: Rattus norvegicus
Source: Rat Genome Database Pathway Ontology annotations
Evidence codes: IEA electronic annotation; ISO sequence orthology

Genes annotated directly (10):
- Tp53 (tumor protein p53): IEA from KEGG; ISO PMID:20951313
- Pik3ca (phosphatidylinositol-4,5-bisphosphate 3-kinase, catalytic subunit alpha): IEA from KEGG; ISO PMID:20951313; ISO PMID:21277552
- Egfr (epidermal growth factor receptor): IEA from KEGG; ISO PMID:20519133; ISO PMID:20951313
- Braf (B-Raf proto-oncogene, serine/threonine kinase): IEA from KEGG; ISO PMID:20951313; ISO PMID:21277552
- Kras (KRAS proto-oncogene, GTPase): IEA from KEGG; ISO PMID:20951313
- Erbb2 (erb-b2 receptor tyrosine kinase 2): IEA from KEGG; ISO PMID:21277552
- Map2k1 (mitogen activated protein kinase kinase 1): IEA from KEGG; ISO PMID:20951313; ISO PMID:21277552
- Met (MET proto-oncogene, receptor tyrosine kinase): ISO PMID:20519133; ISO PMID:20951313; ISO PMID:21277552
- Pten (phosphatase and tensin homolog): ISO PMID:20951313
- Akt1 (AKT serine/threonine kinase 1): IEA from KEGG; ISO PMID:21277552

Genes annotated directly: IEA from KEGG (43):
Akt2 Akt3 Bad Casp9 Ccnd1 Cdk4 Cdk6 Cdkn2a E2f1 E2f3 Egf Fhit Foxo3 Grb2 Hras Map2k2 Mapk1 Mapk3 Nras Pdpk1 Pik3cb Pik3cd Pik3r1 Pik3r2 Pik3r3
Pik3r5 Plcg1 Plcg2 Prkca Prkcb Prkcg Raf1 Rarb Rassf1 Rassf5 Rb1 Rxra Rxrb Rxrg Sos1 Sos2 Stk4 Tgfa

Pathway: lung non-small cell carcinoma pathway
Non-small cell lung carcinoma groups together several non-small cell lung carcinomas. The main types are represented by squamous cell, adeno- and large-cell carcinoma. Alterations in Ras and epidermal growth factor signaling, among others, have been implicated in the condition.
Identifier: PW:0000705
Synonyms: non-small cell lung cancer pathway; non-small cell lung carcinoma pathway; NSCLC pathway
Parent terms: is a lung cancer pathway
